negative regulation of protein kinase activity (GO:0006469)
Drosophila melanogaster, FlyEnrichr library GO Biological Process GeneRIF Predicted zscore

Set type: genes predicted for the term from their co-expression with genes already linked to it

Genes (13):
- ADD1 (ADD domain-containing protein 1)
- Chro (Chromator)
- CoRest (CoRest)
- CtBP (C-terminal Binding Protein)
- Ino80 (INO80 complex subunit)
- Mi-2 (Mi-2)
- nito (spenito)
- Nup153 (Nucleoporin 153kD)
- Polr2A (RNA polymerase II subunit A)
- Prp40 (pre-mRNA processing factor 40)
- pzg (putzig)
- shg (shotgun)
- XNP (XNP)
